positive regulation of cellular component organization
Rattus norvegicus, Gene Ontology annotations

Any process that activates or increases the frequency, rate or extent of a process involved in the formation, arrangement of constituent parts, or disassembly of cell structures, including the plasma membrane and any external encapsulating structures such as the cell wall and cell envelope.

Identifier: GO:0051130
Synonyms: positive regulation of cell organisation; up regulation of cell organization; up-regulation of cell organization; upregulation of cell organization
Parent terms: is a positive regulation of cellular process; is a regulation of cellular component organization
Regulates: positively regulates cellular component organization
Child terms with annotated genes: positive regulation of organelle organization (535); positive regulation of very-low-density lipoprotein particle remodeling (3); positive regulation of protein-containing complex assembly (222); positive regulation of cell projection organization (489); positive regulation of protein-containing complex disassembly (40); positive regulation of integrin biosynthetic process (3); positive regulation of endocytosis (204); positive regulation of synapse structural plasticity (4); positive regulation of syncytium formation by plasma membrane fusion (27); positive regulation of phospholipid translocation (6); positive regulation of erythrocyte enucleation (1); positive regulation of synapse maturation (9); positive regulation of inclusion body assembly (7); positive regulation of chylomicron remodeling (1); positive regulation of cell-substrate junction organization (40); positive regulation of hyaluranon cable assembly (3); positive regulation of postsynaptic membrane organization (8); positive regulation of presynaptic membrane organization (2); positive regulation of synaptic vesicle membrane organization (16); positive regulation of cell junction assembly (110); positive regulation of supramolecular fiber organization (180); positive regulation of extracellular matrix organization (35); positive regulation of iron-sulfur cluster assembly (1); positive regulation of adherens junction organization (2); positive regulation of membrane tubulation (4); positive regulation of neuromuscular junction development (5); positive regulation of tight junction disassembly (5); positive regulation of membrane invagination (20); positive regulation of mitotic nuclear envelope disassembly (1); positive regulation of presynapse assembly (2); positive regulation of plasma membrane repair (1); positive regulation of synapse pruning (1); positive regulation of blood microparticle formation (4); positive regulation of barbed-end actin filament capping (2)
Aspect: biological process
Further genes annotated only to more specific terms: 1291
Evidence codes: IEA electronic annotation; ISO sequence orthology

Genes annotated directly (1):
- Pafah1b1 (platelet-activating factor acetylhydrolase 1b, regulatory subunit 1): involved in, IEA; ISO

Genes annotated directly: involved in, IEA (10):
- Add1 (adducin 1)
- Arap1 (ArfGAP with RhoGAP domain, ankyrin repeat and PH domain 1)
- Atr (ATR checkpoint kinase)
- Cdc42 (cell division cycle 42)
- Hdac6 (histone deacetylase 6)
- Hip1r (huntingtin interacting protein 1 related)
- Insr (insulin receptor)
- P2rx7 (purinergic receptor P2X 7)
- Pik3r1 (phosphoinositide-3-kinase regulatory subunit 1)
- Ptprj (protein tyrosine phosphatase, receptor type, J)
